Organism: Homo sapiens
Source: ChEA3 tissue library, innate immunity
Content: genes co-expressed with the factor in samples of this tissue

Co-expressed genes (299):
TSPAN13 ERICH3 RAMP2 PNOC MIA WNT10A IFNA13 RP1-302G2.5 IFNA21 IGLJCOR18 IFNA4 IFNA14 SSTR3 OR4D10 IFNA16 SYNPO AC006987.6 IFNA1 IFNA5 SHISA3 IFNB1 IFNW1 IFNA2 GLYATL1P4 OR5A1
IFNA17 LINC02914 IFNA10 TUBAL3 HMGB1P17 TMEM267 IFNA7 IFNL1 RPL36P19 OR4D6 IFNE GYS1 RP11-566K19.5 CERS6 SPAG6 PMCH CTBP2P4 IFNA8 IFNL3 DUX4L9 CNTNAP1 TRANK1 IFNWP19 ARHGAP11B NEXN
RP11-44N12.4 FOXA1 RP11-529A4.7 KRT18P22 PZP2P NR5A2 UBE2A CEP126 SLC6A9 PDX1 PGBD4P5 FOXC1 BCL2L13 IKZF2 CTAGE6 NECTIN1 CTBP2P6 PDE7A IL12A COBL WARS1P1 USP9YP13 IFNA6 SLC44A2 CALCRL
MAP1A TLR7 RNF115 SELL BSPRY TMEM131 CCR7 ZNF385C JADE3 FYTTD1 RUBCN SLC38A5 NCOA1 HYDIN TCAF2P1 RP11-385J1.3 AC018755.16 CTD-2033D24.2 NEU4 SCAND3P1 ARHGAP42 FGF16 SEC24A SERPINB13 CIB2
CCDC102A SLC44A4 IFNL2 IFNLR1 CD38 RP11-47A17.2 MS4A12 USP18 CLEC2D PAIP1 MX1 CAPN6 GLYATL1B XXBAC-BPG246D15.9 SUPT3H FLNB KDM4D DKK1 DUSP11 ZFPM2 LCE5A NT5C3A CDR2 C21orf91 HOXC11
DBF4 PRKAR2B HARS1 PUS10 AKT2 MBOAT4 CCDC120 IFIT2 KHK LZTFL1 SGCZ ELOA IL18RAP ADGRF4 AVPR1B BCL2L11 ANKIB1 AP000344.4 OTUD4P1 PROB1 IFNWP4 UBE2F-SCLY MEI4 TRIM22 CEACAM1
IQCB1 RP11-756P10.1 RP11-163O19.8 GCSAML NGLY1 BMP4 DSC1 IFNWP18 SEC61B ANKRD20A17P IGFBP4 PROSER2 DMD DCK XRCC5 S100A14 RP11-116B13.1 DNAH12 IFNA22P LANCL1 OAS2 TMCC3 SCT SIRAL2 IFNWP15
TECPR2 IFNWP9 MTCO2P16 SRGAP2 FXYD2 CCND2 CPLX1 CSDE1 GUCY1A1 ZMYM3 LTA EXOSC9 JADE2 CHD8 GALNT3 ADAR PIK3CG GPR50 SUB1 SH2D4A ARID1B SMARCD1 C8orf88 SMARCE1 VSTM2L
NRAS BET1 GRSF1 RAB29 CLECL1 PTGES3P2 GLCCI1 LL0XNC01-116E7.4 THEM7P NF1P3 FGB SPATS2 ANKRD33B TXNDC5 PCDH1 MAPK8 RP11-101E3.5 MNAT1 MAP2K6 RPL7P51 PLAAT5 LMCD1 PGRMC2 TOX4 MED14
SAMD9L CLIC5 HOXB2 MMP13 RP11-320N7.1 ZC3H7A PI4K2B B4GALT6 ENDOD1 OR52P1 PLAAT3 SEC31A CARD11 MACO1 ATP2B3 PLAC8 NMI SHOC2 SP3P HOMER1 ADD3 ERLN CILK1 CD70 RP11-113K21.3
LMNB1 IDH3A CYP2J2 AVEN EAF2 EIF4ENIF1 CRHBP LHFPL1 NPPC AZIN1 MTATP6P16 HRNR RP11-111G20.3 MTMR1 AC243587.1 HMGN2P5 DSG2 RP11-298A10.2 SERPINB9 NLRP7 SPATS2L NAPSB SECISBP2L SLC37A1 P2RX2
PRMT1 IFI44L DBX1 IFI27 FRG2DP TENT4A IFNA11P P2RY10 NUDT4 HYCC1 FSBP PIP5K1B SIN3A RNF144B HNRNPLL ANKS6 MPRIPP1 ATP8B2 RP11-140C18.2 KLHL41 RP11-75L1.2 ZBED4 STAMBPL1 HAO1

Transcription factor: POU3F1 (POU class 3 homeobox 1)
